Organism: Gallus gallus
Source: Gene Ontology annotations
Aspect: cellular component
Evidence codes: IEA electronic annotation

Genes annotated directly (1):
- GABBR2: part of, IEA

Further genes annotated to more specific terms (16):
GABRR3, GABRD, GABRG2, GABRA3, LOC428967, GABRA1, GABRR2, GABRE, GABRB3, GABRA6, GABRA4, GABRA5, GABRR1, GABRQ, GABRG1, GABRP

GO term: GABA receptor complex
A protein complex which is capable of GABA receptor activity. Upon binding of gamma-aminobutyric acid (GABA) it transmits the signal from one side of the membrane to the other to initiate a change in cell activity. Major inhibitory receptor in vertebrate brain. Also found in other vertebrate tissues, invertebrates and possibly in plants. Effective benzodiazepine receptor.
Identifier: GO:1902710
Synonyms: gamma-aminobutyric acid receptor complex
Parent terms: is a signaling receptor complex
Child terms with annotated genes: GABA-A receptor complex (16); G protein-coupled GABA receptor complex (1)
